Organism: Homo sapiens
Source: Gene Ontology annotations
Aspect: biological process
Evidence codes: IBA biological aspect of ancestor; IEA electronic annotation; IGI genetic interaction; IMP mutant phenotype; ISS sequence or structural similarity; NAS non-traceable author statement; TAS traceable author statement

Genes annotated directly (16):
- CPEB3 (cytoplasmic polyadenylation element binding protein 3): involved in, ISS; IBA
- LDLR (low density lipoprotein receptor): involved in, IGI with APOE PMID:24412220; IEA
- SLC2A4 (solute carrier family 2 member 4): acts upstream of or within positive effect, ISS
- ACSS2 (acyl-CoA synthetase short chain family member 2): involved in, ISS
- EGR1 (early growth response 1): involved in, IBA
- APOE (apolipoprotein E): involved in, IGI with LDLR, UniProtKB:P35951 PMID:24412220
- RGS14 (regulator of G protein signaling 14): involved in, ISS; IBA; IEA
- CAMK4 (calcium/calmodulin dependent protein kinase IV): involved in, IGI PMID:18829949
- PRNP (prion protein (Kanno blood group)): involved in, TAS PMID:19242475
- CALB1 (calbindin 1): involved in, IMP PMID:22796338
- EIF2AK4 (eukaryotic translation initiation factor 2 alpha kinase 4): involved in, ISS
- LRRN4 (leucine rich repeat neuronal 4): involved in, IBA
- ARC (activity regulated cytoskeleton associated protein): involved in, TAS PMID:15537891; ISS; IEA
- RASGRF1 (Ras protein specific guanine nucleotide releasing factor 1): involved in, NAS PMID:10918068
- KAT2A (lysine acetyltransferase 2A): involved in, ISS
- NTF4 (neurotrophin 4): involved in, ISS PMID:10869436

Genes annotated directly: involved in, ISS; IEA (6):
PJA2, SHANK1, RELN, CAMK2N1, NFATC4, NPAS4

Genes annotated directly: involved in, IEA (6):
DRD2, GRIA1, LCN2, SRF, TAC1, TACR1

GO term: long-term memory
The memory process that deals with the storage, retrieval and modification of information a long time (typically weeks, months or years) after receiving that information. This type of memory is typically dependent on gene transcription regulated by second messenger activation.
Identifier: GO:0007616
Parent terms: is a memory
